Set: prmt6
Species: Homo sapiens
Database: Harmonizome dataset GeneRIF Biological Term Annotations
Description: protein arginine methyltransferase 6. The protein encoded by this gene belongs to the arginine N-methyltransferase family, which catalyze the sequential transfer of methyl group from S-adenosyl-L-methionine to the side chain nitrogens of arginine residues within proteins, to form methylated arginine derivatives and S-adenosyl-L-homocysteine. This protein can catalyze both, the formation of omega-N monomethylarginine and asymmetrical dimethylarginine, with a strong preference for the latter. It specifically mediates the asymmetric dimethylation of Arg2 of histone H3, and the methylated form represents a specific tag for epigenetic transcriptional repression. This protein also forms a complex with, and methylates DNA polymerase beta, resulting in stimulation of polymerase activity by enhancing DNA binding and processivity. [provided by RefSeq, Sep 2011] (NCBI Entrez Gene Database, 55170)
Set type: biological term
Association: gene-biological term associations from literature-supported statements describing functions of genes
Measurement: association by literature curation

Genes (9):
CARM1 CDKN2A ESR1 HLA-DQA1 PELP1 PRMT1 PRMT6 RFX5 THBS1
